Organism: Mus musculus
Source: Enrichr library ENCODE Histone Modifications 2015
Set type: genes marked by a histone modification in a cell type, from ChIP-seq
Resource: http://genome.ucsc.edu/ENCODE/downloads.html

Genes (1999):
0610009L18Rik, 1110002L01Rik, 1110004F10Rik, 1110006O24Rik, 1110038F14Rik, 1110059G10Rik, 1500015A07Rik, 1600023N17Rik, 1700003G18Rik, 1700086O06Rik, 1700088E04Rik, 1810024B03Rik, 1810055G02Rik, 2210408I21Rik, 2310011J03Rik, 2310057M21Rik, 2510039O18Rik, 2610005L07Rik, 2610507I01Rik, 2810408M09RIK, 2900076A07Rik, 3110001I22RIK, 4632415L05Rik, 4732416N19Rik, 4833420G17Rik,
4833439L19Rik, 4930429F24Rik, 4930453N24Rik, 4930461G14Rik, 4930507D05Rik, 4930549G23Rik, 4930563E22Rik, 4930579G18Rik, 4930581F22Rik, 4930592I03Rik, 4930593A02Rik, 4931440J10Rik, 4933405D12Rik, 4933427E11Rik, 4933430I17Rik, 4933439C10Rik, 5031434O11Rik, 5430402O13Rik, 5430405H02Rik, 6030458C11Rik, 6430550D23Rik, 6820431F20Rik, 9130008F23Rik, A230020J21Rik, A230056P14Rik,
A330041J22Rik, A4galt, A530013C23Rik, A630072M18Rik, A830052D11Rik, A930005H10Rik, A930015D03Rik, AA465934, AA543186, Aamp, Aar2, Aasdhppt, Aatf, Abcd4, Abcf2, Abcf3, Abhd4, Abl2, Acad12, Acadsb, Acap2, Acbd4, Aco1, Actg1, Actr5,
Actr8, Adam17, Adam9, Adar, Adarb1, Adck5, Adcy6, Adhfe1, Adprm, Adrb2, Adrm1, AF357399, Afap1, Afg2b, Afg3l1, Afg3l2, Afmid, Agfg2, Ahdc1, Ahnak, AI314180, AI450353, AI463170, AI467606, Aimp1,
Aimp2, Airim, AK010878, Akap11, Akap8, Akirin1, Akirin2, Akr1a1, Alas1, Alg12, Alg3, Alg5, Alms1, Ambra1, Anapc1, Anapc2, Anapc7, Ankrd13c, Ankrd40, Ankrd42, Ankrd54, Antxr2, Anxa2, Anxa6, Ap1ar,
Ap1m1, Ap1s1, Ap3b1, Ap4s1, Ap5m1, Apaf1, Apcdd1, Apex1, Aph1a, Apobec3, Appbp2, Appbp2os, Aqp5, Araf, Arcn1, Arel1, Arf2, Arf5, Arfip2, Por, Arfrp1, Arhgap17, Arhgap21, Arhgap42, Arhgef11, Arhgef5,
Arih2, Arl14ep, Arl16, Arl2bp, Arl6ip5, Arl6ip6, Arln, Armc8, Arpc1a, Arpc1b, Arpc3, Arpc5l, Arrdc3, Dok1, Arv1, Asb3, Asf1b, Ash1l, Astl, Asxl2, Atad2, Atg12, Atg4b, Atg4d, Atox1,
Atp5if1, Atp5mc1, Atp5me, Atp5mg, Atp5pf, Atp6v0a2, Atp6v1a, Atp6v1b2, Atp6v1d, Atp8b2, Atpsckmt, Atrip, AV051173, AW046200, AW554918, AY074887, Azin1, B3galt6, Babam2, Bacc1, Bag4, Banf1, BC002163, BC003331, BC016423,
BC026590, BC029722, BC030867, BC031181, BC037032, BC048644, BC055324, BC056474, BC068281, BC090627, Bcdin3d, Bcl2l13, Bdp1, Bfar, Bid, Blnk, Bloc1s2, Bloc1s4, Bola2, Bop1, Brd2, Brd4, Brd9, Brf1, Brf2,
Brip1, Brms1, Brpf1, Btf3l4, Btg1, Btg2, Btrc, Bub1, Bub1b, Bud23, C030016D13Rik, C130036L24Rik, C1qbp, C8g, Cab39l, Cad, Calu, Camk2g, Capn7, Capns1, Capza1, Card19, Carf, Casp8, Catsper2,
Cbl, Cbll1, Cbx5, Ccdc117, Ccdc127, Ccdc137, Ccdc157, Ccdc167, Ccdc174, Ccdc43, Ccdc51, Ccl2, Ccnb1, Ccnq, Ccnt1, Ccnyl1, Ccz1, Cd151, Cd2bp2, Cd80, Cdc123, Cdc16, Cdc42ep1, Cdc42se1, Cdc42se2,
Cdc45, Cdc50a, Cdca3, Cdca4, Cdca5, Cdca8, Cdh13, Cdipt, Cdk11b, Cdk16, Cdk17, Cdk2ap1, Cdk6, Cdkn1b, Cdkn2c, Cds2, Cenpa, Cenpf, Cenph, Cenpl, Cenpu, Cep104, Cep192, Cep250, Cep68,
Cep76, Cep85, Cep95, Cers2, Cert1, Cfap57, Cfap61, Cfdp1, Champ1, Cherp, Chid1, Chkb, Chmp1b, Chmp2b, Chmp5, Chmp6, Ciao1, Ciao2b, Ciapin1, Cip2a, Ckap5, Clasrp, Clcn7, Clhc1, Clic1,
Clk1, Clns1a, Clpx, Cnot8, Cnpy2, Cnpy3, Coa5, Coa7, Cog2, Cog5, Cog8, Coil, Col4a1, Col4a2, Colgalt1, Commd2, Commd3, Commd5, Copa, Cope, Cops3, Cops6, Cops7a, Cops8, Cops9,
Coq5, Cox14, Cox17, Cox18, Cox19, Cox5b, Cox6a1, Cox7c, Cox8a, Cpsf2, Cpsf4, Creb3l1, Creld2, Crip1, Crlf3, Crls1, Crnkl1, Crtc1, Crtc3, Cse1l, Csnk1d, Csnk2b, Csrp1, Cstf3, Ctdspl2,
Ctnnbl1, Ctsl, Ctsz, Ctu1, Cuedc2, Cul2, Cul4a, Cwc15, Cxxc1, Cyb5b, Cyb5d1, Cyren, D130020L05Rik, D17H6S53E, D330050I16Rik, D730005E14Rik, D8Ertd738e, Dad1, Dazap1, Dcaf1, Dclre1b, Dcph1, Dctn2, Dctn5, Dcun1d5,
Ddit4, Ddost, Ddr2, Ddx18, Ddx19a, Ddx3x, Ddx41, Ddx47, Ddx49, Ddx5, Ddx51, Ddx52, Ddx54, Dedd, Dele1, Dennd10, Desi1, Dgcr2, Dgkz, Dhdds, Dhps, Dhrs7b, Dhx29, Dhx30, Dhx37,
Dhx38, Diaph3, Dip2a, Dlat, Dlg4, Dlg5, Dnaaf2, Dnai4, Dnaja1, Dnajb11, Dnajc17, Dnajc27, Dnajc30, Dnal4, Dnttip1, Dock5, Dolk, Dpf2, Dph1, Dph2, Dph3, Dph5, Dpm2, Dpy19l4, Drc4,
Drosha, Dsn1, Dus1l, Dus3l, Dus4l, Dusp11, Dusp3, Dusp4, Dut, Dxo, Dync1i2, Dynll1, Dynlrb1, Dynlt2b, Dzip3, E030030I06Rik, E2f7, Eaf2, Ebna1bp2, Eci1, Edc3, Edem1, Edem3, Edrf1, Eef1a1,
Eef1e1, Eef1g, Ehbp1l1, Ehd2, Ehmt1, Eid3, Eif1, Eif1ad, Eif2b1, Eif2b3, Eif2b4, Eif2b5, Eif2s2, Eif3c, Eif3h, Eif3i, Eif3k, Eif3l, Eif3m, Eif4h, Eif5b, Eif6, Elac2, Elob, Elovl6,
Elp1, Elp3, Emc1, Emc3, Emc4, Emc7, Eme1, Eml3, Endov, Entr1, Epb41l2, Ercc3, Ercc6, Ercc6l, Ereg, Ergic2, Ergic3, Eri3, Erlec1, Esco2, Esd, Ess2, Erf, Etv3, Exoc2,
Exoc5, Exoc8, Exog, Exosc1, Exosc10, Exosc2, Exosc3, Exosc6, Exosc8, Exosc9, Extl2, Eya3, Fabp5, Fads2, Faf1, Faf2, Fam193b, Fam204a, Fam222b, Fam76b, Fam89b, Fam98a, Fancd2, Fancf, Farp1,
Farsa, Fastk, Fau, Fbn1, Fbxl12, Fbxl18, Fbxl9, Fbxo25, Fbxw11, Fbxw5, Fcf1, Fdps, Fem1a, Fem1b, Fen1, Fez2, Fgd6, Fibp, Fignl1, Fkbp15, Flii, Flna, Flot1, Flot2, Flvcr1,
Flywch1, Fnbp4, Fnta, Fpgs, Frk, Frmd8, Frs2, Fsaf1, Ftl1, Ftsj1, Fv1, Fxr2, G2e3, Gabpa, Gadd45b, Galnt4, Ganab, Gapdh, Gart, Gas5, Gatc, Gdap10, Gdap2, Gde1, Gemin5,
Gemin7, Get3, Gfm1, Gfm2, Gga1, Gga2, Ggta1, Gid8, Git2, Glb1, Glb1l, Gle1, Gli3, Glmp, Glo1, Glod4, Glt8d1, Gm10052, Cycs, Gm11517, Gm15417, Gm15760, Gm15772, Gm15787, Gm16023,
Gm16596, Gm16833, Gm1976, Gm20337, Gm20604, Gm4285, Gm4532, Gm5643, Gm5801, Gm6793, Gm7367, Gm9776, Gm9920, Gm9958, Gmcl1, Gmeb2, Gmfb, Gnai2, Gnai3, Gnasas1, Gnb1l, Gng10, Gnl3l, Gnpat, Gnptg,
Golga1, Golga2, Golga3, Gon4l, Gosr1, Got1, Gpalpp1, Gpank1, Gpatch2, Gpatch4, Gpbp1, Gpn3, Gpr149, Gps1, Gpx4, Grk4, Grpel1, Grwd1, Gstz1, Gtf2e1, Gtf2f1, Gtf2h3, Gtf2h5, Gtf3c3, Gtpbp10,
Gucd1, Guk1, Gxylt2, H2-DMa, H2-T24, H2ax, H2az1, H3f3a, H3f3b, H3f5, Hadha, Hars1, Hars2, Has2, Has2os, Hat1, Haus2, Haus3, Haus6, Hcfc1r1, Hdac10, Hdac3, Hes1, Hgs, Hinfp,
Hip1r, Hirip3, Hmgxb4, Hmox1, Hnrnpa0, Hnrnpa1, Hnrnpc, Hnrnpu, Homer3, Hotair, Hoxa11os, Hps3, Hs1bp3, Hsf1, Hsp90aa1, Hspa5, Hspa8, Hspb1, Hspb8, Htt, Hyal2, Hycc2, Hyls1, Hypk, Id2,
Idh1, Idh3b, Ier2, Ier3, Ier3ip1, Ier5l, Iffo1, Ifi211, Ifitm3, Ifnar2, Ift20, Ift52, Ift74, Igfbp4, Igfbp7, Ighmbp2, Ik, Ikbip, Ikzf5, Ilf3, Ilk, Impdh1, Impdh2, Inhba, Ino80e,
Ints1, Ints2, Ints4, Ipo11, Iqck, Iqgap1, Irf2bp2, Isg20l2, Itfg2, Itpa, Jag1, Jagn1, Jmjd1c, Jmjd4, Jmjd6, Jpt2, Jpx, Jrk, Junb, Jup, Kars1, Kat14, Kat2a, Kat7, Katna1,
Kbtbd4, Kctd20, Kdm4d, Kdm6b, Khdrbs1, Kidins220, Kif14, Kif15, Kif1c, Kif20b, Kif21a, Kif22, Kif23, Kif2c, Kif3b, Kif4, Kif5b, Kifc1, Kifc5b, Kiss1r, Sco1, Klf10, Klhdc10, Klhdc2, Klhdc4,
Klhdc8b, Klhl26, Klhl42, Knop1, Kntc1, Kpna1, Kpna6, Krcc1, Kri1, Krr1, Lamp2, Lamtor1, Larp7, Lbh, Lclat1, Ldah, Leo1, Lgals1, Lgals3, Lias, Lig3, Lig4, Tgs1, Llph, Lmbrd2,
Lmnb2, Lppos, Lrch3, Lrig2, Lrrc40, Lrrc4c, Lrrc51, Lrrc57, Lrrc59, Lrwd1, Lsm1, Lsm10, Lsm5, Lsm6, Lsm7, Ltv1, Luc7l, Luc7l3, Ly6a, Lypla2, Macroh2a3, Mad2l1bp, Mafg, Mafk, Magoh,
Magohb, Man1a2, Man1b1, Map2k3, Map2k3os, Mapk7, Marcks, Marcksl1, Mars2, Mau2, Mbip, Mbtd1, Mcat, Mcee, Mcfd2, Mcm10, Mcm3, Mcm4, Mcm8, Mcoln1, Mcph1, Mdh1, Mecr, Med1, Med10,
Med14, Med15, Med23, Med25, Med29, Med30, Med6, Memo1, Metap1, Mettl1, Mettl17, Mettl18, Mettl23, Mettl25b, Mettl3, Mfap1b, Mfsd11, Mgme1, Mier1, Miip, Mipol1, Mir100hg, Mir125b-1, Mir1306, Mir130a,
Mir148b, Mir149, Mir15b, Mir16-2, Mir17, Mir17hg, Mir18, Mir1907, Mir1931, MIR1940, Mir1967, Mir1982, Mir19a, Mir19b-1, Mir207, Mir20a, Mir21a, Mir22, Mir22hg, Mir23a, Mir24-2, Mir26b, Mir27a, Mir3069, Mir3074-2,
Mir3082, Mir3089, Mir3091, MIR3096B, Mir3109, Mir345, Mir423, Mir5121, Mir5123, Mir677, Mir686, Mir695, Mir706, Mir92-1, Mira, Mitd1, Mkks, Mkrn2, Mllt11, Mlxip, Mgat2, Morrbid, Mphosph10, Mphosph6, Mrc2,
Mrfap1, Mrm3, Mroh8, Mrpl1, Mrpl10, Mrpl15, Mrpl17, Mrpl18, Mrpl19, Mrpl2, Mrpl21, Mrpl22, Mrpl24, Mrpl27, Mrpl28, Mrpl3, Mrpl30, Mrpl32, Mrpl35, Mrpl39, Mrpl41, Mrpl43, Mrpl44, Mrpl46, Mrpl47,
Mrpl49, Mrpl51, Mrpl52, Mrpl53, Mrpl55, Mrpl57, Mrpl58, Mrpl9, Mrps10, Mrps11, Mrps14, Mrps17, Mrps18b, Mrps2, Mrps23, Mrps24, Mrps5, Mrto4, Msh3, Msto1, Mta2, Mtf2, Mthfsd, Mtif2, Mtln,
Mtmr3, Mtres1, Mtrex, Mtrf1l, Mtx2, Mul1, Mvp, Mxra7, Mydgf, Myf5, Myl6, Myo1c, Myof, Naa10, Naa38, Nacc1, Nat10, Nbas, Ncapd2, Ncapg, Ncbp2, Ncbp2as2, Ncstn, Ndc80, Ndfip2,
Ndor1, Ndufa12, Ndufa2, Ndufa6, Ndufa9, Ndufab1, Ndufaf1, Ndufaf4, Ndufaf6, Ndufaf8, Ndufb2, Ndufb3, Ndufc2, Ndufs2, Ndufs3, Ndufs4, Ndufs5, Ndufv1, Necap2, Nek2, Nek6, Nelfe, Nemf, Net1, Neurl4,
Ngrn, Nif3l1, Nip7, Nipa2, Nisch, Nit1, Nkiras1, Nle1, Nmd3, Nme2, Noa1, Noazfp, Nol10, Nol11, Nol6, Nop14, Nop2, Npm3, Nprl3, Nr1d1, Nr3c1, Nsa2, Nsmce2, Nsmce4a, Nsrp1,
Ntmt1, Nucleolin, Nudc, Nudt5, Nuf2, Nufip1, Numa1, Numb, Nup188, Nup37, Nup42, Nup43, Nup88, Nxf1, Nxf3, Nxt1, Oaz1, Oaz1-ps, Obi1, Ociad1, Ogfr, Oip5os1, Orai2, Orc3, Orc5,
Orc6, ORF61, Osbpl11, Osbpl3, Osgep, Ost4, Ostc, Otud6b, Ovca2, Oxa1l, Oxld1, Oxnad1, P4hb, Pacs2, Pacsin2, Pafah1b2, Palb2, Park7, Parp2, Parpbp, Parvb, Paxip1, Pbk, Pced1a, Pcid2,
Pcif1, Pcna, Pcnx4, Pdcd6, Pdcl3, Pde12, Pdf, Pdia3, Pdia6, Pdlim1, Pdlim7, Pdp2, Pdpk1, Pdpn, Pds5a, Pdss2, Pdzd11, Pet117, Pex11b, Pex13, Pex14, Pex19, Pex5, Pfdn2, Pfdn6,
Pggt1b, Pgls, Phb1, Phf10, Phf20, Phf23, Phf3, Phlda3, Pi4k2a, Pibf1, Pigk, Pign, Pigt, Pigu, Pikfyve, Pin4, Pip4p1, Pip4p2, Pip5k1a, Pithd1, Pitrm1, Pak1, Plaur, Plcd3, Plekha4,
Plekhb2, Plekhj1, Plekhm1, Plekhm2, Plekho2, Plin2, Plp2, Plrg1, Pmf1, Pmm2, Pmpca, Pmpcb, Pms2, Pnkd, Pnpt1, Poglut1, Poglut2, Pold1, Poldip2, Pole3, Pole4, Polg2, Poln, Polr1a, Polr1b, Rpa2,
Polr1c, Polr1d, Polr1e, Polr1h, Polr1has, Polr2f, Polr2g, Polr2h, Polr2i, Polr2j, Polr2k, Polr2l, Polr3b, Polr3c, Polr3e, Polr3k, Polrmt, Pop4, Pop7, Popdc3, Ppa1, Ppan, Ppard, Pphln1, Ppih,
Ppil1, Ppil2, Ppil4, Ppm1g, Ppme1, Ppp1r15a, Ppp2cb, Ppwd1, Prc1, Prdx1, Prdx2, Prdx3, Prdx5, Prelid1, Prmt3, Prmt5, Prmt7, Prmt9, Proser1, Prpf3, Prpf31, Prpf39, Prps1l3, Prpsap1, Prpsap2,
Prr13, Prr14l, Psenen, Psma2, Psma4, Psmb4, Psmb5, Psmb6, Psmc1, Psmc4, Psmd11, Psmd13, Psmd2, Psmd4, Psmd5, Psmg2, Psmg3, Pspc1, Ptcd1, Ptcd3, Ptdss1, Ptges3l, Ptgr2, Ptgs1, Ptgs2,
Ptgs2os, Ptpmt1, Ptpn11, Pttg1, Pus10, Pvr, Pwp2, Qars1, Qsox1, R3hdm4, Rab10os, Rab11b, Rab1b, Rab24, Rab26os, Rab2b, Rab34, Rab35, Rab3gap1, Rab5if, Rab9, Rabep1, Rabl3, Rac1, Rad21,
Rad23a, Rad52, Rad9a, Ralb, Ramacl, Ran, Rap1gds1, Rars2, Rbfa, Rbis, Rbks, Rbm19, Rbm4, Rbm45, Rbmxl1, Rbsn, Rc3h2, Rccd1, Rce1, Rcl1, Rcor2, Recql5, Reep4, Relch, Rexo4,
Rfc3, Rfc4, Rfc5, Rfng, Rfx1, Rfx3, Rfxap, Rgs19, Rint1, Riok3, Ripor1, Rlim, Rmc1, Rmnd1, Rmp24, Rnaseh1, Rnasek, Rnf114, Rnf115, Rnf121, Rnf13, Rnf151, Rnf181, Rnf214, Rnf7,
Rpa1, Rpain, Rpap3, Rpf1, Rpf2, Rpl10, Rpl10a, Rpl11, Rpl12, Rpl13, Rpl15, Rpl17, Rpl18, Rpl18a, Rpl22l1, Rpl23a, Rpl26, Rpl27, Rpl27a, Rpl28, Rpl29, Rpl3, Rpl32, Rpl34, Rpl34-ps1,
Rpl35, Rpl35a, Rpl36al, Rpl36a, Rpl37a, Rpl39, Rpl41, Rpl6, Rpl7, Rpl7l1, Rpl9, Rplp0, Rplp1, Rpp14, Rpp30, Rpph1, Rprd2, Rps10, Rps11, Rps13, Rps15a-ps6, Rps16, Rps18, Rps19bp1, Rps2, Rps20,
Rps21, Rps23, Rps24, Rps25, Rps26, Rps27a, Rps27l, Rps3a1, Rps4x, Rps5, Rps6, Rps6ka3, Rps6kb2, Rps6kc1, Rps7, Rps8, Rps9, Rpsa, Rpusd2, Rpusd4, Rrm1, Rrn3, Rrp1, Rrp12, Rrp9,
Rsrc2, Rtcb, Rtkn, Rtn3, Rtraf, Rundc1, Rwdd4a, S100a10, S100a11, S100a4, Saal1, Sack1e, Sacm1l, Samhd1, Sap30bp, Sapcd2, Sart1, Sass6, Sbds, Scaf8, Scamp3, Scarf2, Scarna13, Scyl2, Sdf4,
Sdha, Sdhc, Sec61a2, Selenoh, Selenos, Senp5, Septin7, Serf2, Serpinf1, Sesn2, Setdb2, Sf3a1, Sf3a2, Sf3b2, Sf3b4, Sfr1, Shisa5, Shmt1, Siah1b, Siah2, Sinhcaf, Sipa1l3, Sir2l1, Ska3, Skp2,
Slc16a1, Slc18a1, Slc25a11, Slc25a30, Slc25a39, Slc25a44, Slc25a5, Slc25a51, Slc30a6, Slc30a7, Slc30a9, Slc31a1, Slc35a3, Slc35b2, Slc35b4, Slc35f5, Slc38a2, Slc38a6, Slc39a13, Slc4a1ap, Rft1, Slc71a2, Slc72a1, Slc7a5, Slc7a6,
Slc7a6os, Slf1, Slx4, Slx4ip, Slx9, Smap1, Smarcad1, Smarcd1, Smc2, Smc2os, Smc5, Smg6, Smim12, Smim15, Smim7, Smpd4, Smu1, Smyd4, Snap23, Snap47, Snapc1, Snapc2, Snf8, Snhg12, Snhg15,
Snhg26, Snhg5, Snhg7, Snhg8, Snhg9, Snip1, Snora16a, Snora17, Snora24, Snora26, Snora28, Snora2b, Snora3, Snora31, Snora33, Snora41, Snora43, Snora44, Snora47, Snora52, Snora61, Snora62, Snora64, Snora65, Snora68,
Snora69, Snora70, Snora74a, Snora78, Snora7a, Snord100, Snord110, Snord12, Snord16a, Snord19, Snord1a, Snord1b, Snord2, Snord22, Snord32a, Snord33, Snord34, Snord35a, Snord35b, Snord37, Snord38a, Snord42a, Snord42b, Snord43, Snord45b,
Snord47, Snord4a, Snord52, Snord53, Snord55, Snord58b, Snord61, Snord65, Snord68, Snord72, Snord73b, Snord82, Snord83b, Snord87, Snord92, Snord93, Snord95, Snord96a, Snord99, Snrnp200, Snrnp27, Snrpb2, Snrpc, Snrpd1, Snrpe,
Snu13, Snx17, Snx19, Snx2, Snx3, Snx5, Snx6, Soat1, Socs4, Spag5, Spart, Spast, Spata17, Spata2, Spc25, Spcs3, Spdl1, Specc1, Spg11, Spg7, Sphk2, Spout1, Sppl2b, Sprtn, Spryd3,
Sptlc1, Sqstm1, Srbd1, Srek1ip1, Srfbp1, Srp14, Srp72, Srpra, Srprb, Srr, Srrm2, Srsf1, Srsf11, Srsf5, Srxn1, Ssna1, Ssr2, Ssrp1, St3gal4, St7l, Stam2, Stard7, Steap1, Steep1, Stk16,
Stk4, Stoml2, Ston1, Strip1, Stx5a, Stxbp5, Sucla2, Sugp1, Sumo1, Supt4a, Supt7l, Surf1, Surf2, Swi5, Syncrip, Synj2bp, Szrd1, Tacc3, Tada2a, Taf2, Tagln2, Taldo1, Tamm41, Tarbp2, Tardbp,
TAZ, Tbc1d15, Tbc1d22a, Tbcb, Tbccd1, Tbce, Tbck, Tbl2, Tbl3, Tbp, Tbrg4, Me1, Tcf12, Tcf25, Tcf7l2, Tcim, Tcirg1, Tcp1, Tedc1, Polk, Tepsin, Terf2ip, Tex261, Tex30, Tfip11, Tfpt,
Tgds, Tgfb1, Tgfbr2, Thada, Thap4, Them6, Thoc1, Thoc5, Thoc6, Thumpd1, Thyn1, Timcc, Timm10, Timm10b, Timm22, Timm50, Timm8a1, Tk1, Tle5, Tlk2, Tm2d1, Tm2d2, Tm9sf1, Tma16, Tma7,
Tmed2, Tmed4, Tmed9, Tmem11, Tmem127, Tmem14c, Tmem184b, Tmem186, Tmem203, Tmem208, Tmem214, Tmem222, Tmem223, Tmem234, Tmem242, Tmem258, Tmem65, Tmem68, Tmem69, Tmem95, Tmpo, Tmppe, Tmsb10, Tmtc3, Tmx2,
Tnfaip1, Tnfrsf12a, Tnk2, Tnks2, Tnnc1, Tns2, Tom1l2, Tomm22, Tomm5, Tomm6os, Tomm7, Tomt, Tonsl, Tox4, Tpgs1, Tpgs2, Tpr, Tpt1, Tra2b, Traip, Trappc11, Trappc2b, Trappc3, Trappc4, Triap1,
Trim11, Trim16, Trim44, Trim47, Trip13, Trmt1, Trmt112, Trmt1l, Trmt44, Trmt5, Trmt6, Trmt61a, Trnau1ap, Troap, Trp53bp2, Trp53rkb, Tsen2, Tsnax, Tspan4, Tsr2, Tsr3, Tssc4, Ttk, Ttc1, Ttc13,
Ttc14, Ttc19, Ttc23, Ttc33, Ttc4, Ttf1, Tti2, Ttll11, Ttpal, Tuba1a, Tuba1b, Tubb2b, Tubb4b, Tubb5, Tubgcp2, Tubgcp4, Tubgcp5, Tufm, Tusc3, Tut1, Twnk, Txndc12, Txndc17, Txnl4b, Tyms,
Tyw1, U2af1, U2af1l4, Ubald2, Ubb, Ubc, Ube2d-ps, Ube2d1, Ube2j2, Ube2o, Ube2s, Ube4a, Uba52, Ubiad1, Ubl5, Ublcp1, Ubr5, Ubr7, Ubtf, Ubxn1, Ubxn7, Uck1, Ufm1, Uhmk1, Umps,
Unc50, Uqcc1, Uqcc2, Uqcc5, Uqcr10, Uqcrb, Uqcrc1, Uqcrq, Urb2, Urgcp, Uso1, Usp19, Usp21, Usp30, Usp32, Usp33, Usp39, Usp8, Utp11, Utp15, Utp18, Utp6, Utrn, Vangl1, Vasp,
Vcpkmt, Vdac1, Vezt, Vipas39, Vkorc1l1, Vma12, Vma21, Vps11, Vps13b, Vps16, Vps18, Vps26a, Vps26c, Vps35, Vps37c, Vps52, Vps53, Vps54, Wars1, Washc5, Wbp1, Wbp11, Wbp1l, Wdfy1, Wdhd1,
Wdr12, Wdr25, Wdr3, Wdr55, Wdr59, Wdr70, Wdr74, Wdr83, Whr1, Wipf1, Wipf2, Wipi2, Wtap, Xpnpep1, Xpo4, Xpo7, Xrcc1, Xrcc2, Xrcc6, Xrn2, Xtbd1, Yipf3, Yipf4, Yipf5, Yod1,
Zbtb11, Zbtb11os1, Zbtb40, Zbtb7b, Zc3h10, Zc3h12c, Zc3h13, Zc3h3, Zcchc10, Zcchc4, Zcchc9, Zcrb1, Zdhhc16, Zdhhc21, Zdhhc8, Zfand2a, Zfand6, Zfas1, Zfhx3, Zfhx4, Zfp1006, Zfp106, Zfp113, Zfp213, Zfp236,
Zfp260, Pex1, Zfp266, Zfp382, Zfp511, Zfp53, Zfp553, Zfp60, Zfp62, Zfp638, Zfp647, Zfp689, Zfp7, Zfp715, Zfp799, Zfp81, Zfp827, Zfp871, Zfp873, Zfp932, Zfp933, Zfp942, Zfp943, Zfp958, Zfp960, Zfpl1,
Zfyve19, Zgpat, Zgrf1, Zkscan3, Zmat2, Zmat5, Zmpste24, Zmynd19, Znfx1, Zng1, Znhit3, Znrd2, Zpr1, Zrsr2, Zscan25, Zscan26, Zscan29, Zswim7, Zw10

Set: H3K79me2 C2C12 mm9
